CLOCK (clock circadian regulator) (part 1 of 5)
Homo sapiens, GTRD 20.06

Method: at least one ChIP-seq meta-cluster of the factor in the promoter, -1000 to +100 bp from the transcription start site

Bound genes (14470):
NUP42, DHCR7, MORC2, NBEA, RIC8A, SECTM1, PCTP, PER1, STXBP5L, ZBTB20-AS1, GPR139, FHOD3, LINC01487, DNAH2, CDC42SE1, JPX, ENSG00000228507, VAC14, PNN, PRMT3, ABCC1, MBL1P, AIMP1, ARPC1BP1, LOC400622,
ENSG00000255992, ZNF107, SF3B4, FBXL12, LOC124902076, DLGAP5, DCAF16, ENSG00000274256, ENSG00000212978, TBCK, RBM4, PRMT7, ARFGEF1, PIM3, ENSG00000232352, CCT6A, ARRDC4, RTN4IP1, DDX55, ATP6AP1, SNORD115-36, TOR2A, CFAP46, TEX14, SNORD115-8,
DPY19L2P4, AC034102.3, TCTN3, PDIA5, ENSG00000258086, FAM174A, EHBP1, RPS6KA5, IL2RB, SNAPC3, RCC2, AP002433.1, ARL2-SNX15, LRAT, CLPB, SLC35D1, PIGL, AC093620.1, MBD5, MKS1, AC022509.4, RANGRF, AL138995.1, MTCH2, SHTN1,
PPP1R27, LITAF, RNF168, ZFAS1, RN7SKP76, FAM13B, ENSG00000279542, TTC6, MIR3187, MCOLN3, ACTG1P25, FBXO17, UGT8, TOM1L2, FCRLB, ID2-AS1, WDR25, UBE2D3, SUN2, TUBG2, RRP36, RNU6-92P, AC009065.5, REG4, FOCAD-AS1,
ADH7, FYTTD1, TLE1, PRR32, NOC4L, TMEM185A, RBM27, ENSG00000273724, RPL36P6, RHBDD1, ENSG00000196826, TMPPE, ENSG00000278918, WDSUB1, DCXR, NCAPD2, PSMD7, CARM1, OXTR, ADAMTS9, ENSG00000246877, TIMP3, TWNK, ANKRA2, ENSG00000270409,
ENSG00000226987, PRODHLP, DIAPH2-AS1, GRK2, PITPNA-AS1, ZDHHC8, HTT, KLC1, ENSG00000257767, CIAO1, RAD52, ENSG00000280251, USP7, CD37, ENSG00000272524, TTC41P, GLI1, AC099520.2, BX322559.1, UCN2, SLC6A17, CHST1, ENSG00000269495, ENSG00000213262, PSMA5,
RN7SL304P, COA6, MRPS34, TRMT10A, H3P20, GNA11, SAV1, FOXRED2, GNB1, TRAF3IP2-AS1, AMZ2P1, GMDS, RPS2P24, NPLOC4, NSMCE4A, CTAGE12P, BRI3, FAM8A1, NEURL2, GAD1, TMEM33, CLCN2, LLPH-DT, MRE11, TMEM170A,
ENSG00000263884, ELK4, ANKLE2, ENSG00000272677, NMT2, AUTS2, TBL3, LINC00937, ZHX1, RPAIN, ENSG00000259349, CDC27, IL31RA, ENSG00000216813, RNMT, MAP3K12, SH2D6, ENSG00000264545, IRGM, PPP5C, MANCR, MACIR, PDCD2, CRYBG2, LRP3,
SCAMP5, ADGRL1, FGD3, ITIH5, MICALL2, WARS1, MBD3, LINC01569, MED9, ENSG00000267048, CA14, ATP5MC2, GNAI2, TPP2, ATL1, NFYA, UBE2Q1, AC074050.2, TCF7, KIF19, ENSG00000272438, AL020997.2, AC137590.2, LOC124901604, DNAJC16,
MIR6069, MSI2-AS1, OR11G1P, MIOX, COA8, FSCN3, GLYATL1, OR10J7P, ENSG00000273084, PRR16, ENSG00000228175, HNMT, GRHL2-DT, IFT38, ARL5A, ENSG00000229886, SFT2D2, AP5S1, NAB1P1, CDRT15P3, NSMCE2, ENSG00000225521, FLJ40288, DPY19L3-DT, ENSG00000283411,
HS3ST3B1, TNRC6C, POLRMT, ENSG00000258674, OR7E14P, RWDD3, ASF1B, ZBTB17, SEMA3D, CHMP5, ARHGAP39, MIR6775, ACOT6, ENSG00000226200, LLPH, S100A14, DYRK1A, TMEM263-DT, DOHH, ARID5A, DOLPP1, ZNF610, USP3, KRT74, HEBP1,
BPIFB9P, RPS2P35, FOXN3, GATAD2A, PHKG2, LDLRAD4-AS3, MIR3689F, ENSG00000265690, COBL, PIP4P2, MRLN, AC008592.2, FBXO15, SNHG15, AFF4, WDR73, CCDC30, ENSG00000233695, AL354919.2, C9orf43, ARHGAP27, ZNF789, UFM1, AC004466.3, ENSG00000201078,
CEBPG, RN7SKP157, ZNF862, NARF, ZNF3, TBR1, AHI1-DT, NKAIN4, RPS6KB1, GTF2A1-AS1, SEPTIN4, AC087388.1, MKKS, LRCH4, THBS2, ST20-MTHFS, DDX19A-DT, ARHGAP24, ORC2, ACP2, LINC02232, SLC39A7, LINC03048, RAD50, FRAT1,
U2AF2, LOC124900193, RNF8, ACTN2, ENSG00000203397, MIR3912, COX19, USP9X, ATP1B2, APLF, AC087623.2, DNAJA2, PPM1F, CREB3L1, ANAPC13, RHCG, PSMC3, RN7SL32P, SLC25A3, PHYHIPL, RIPOR1, MTUS1, AP000919.4, WDR19, PLOD3,
LINC02987, WIPI2, ACAT1, LMO4, ENSG00000273812, ETV5, ENSG00000224065, SMC2, CNBP, DOC2A, CENPE, C12orf76, KIF2A, C8orf88, FAM151B-DT, POLD3, ART1, TSEN54, AUH, UBE2J1, LARGE1, BTBD10, VKORC1L1, OR6J1, SSU72-AS1,
RFX3, LPAR1, SEH1L, ENSG00000235058, SRSF5, ZC3H11A, DIPK1A, PIP4K2C, SPATA24, AC020661.4, MIDEAS, CDKN1B, KLF10, FBXO34, ZFYVE1, LRFN4, MRPS30-DT, IFT52, MTHFD2, TIGD7, SWT1, UBC, OGFOD3, ENSG00000270977, ADORA2A,
ATP11B, CFAP96, PEAR1, MKLN1, RPS12P31, ENSG00000259498, RPA1, CFAP410, RBM46, GABBR1, ZMIZ1-AS1, KAT8, VIRMA-DT, ZMIZ2, EXOC3L4, CACNB2, ESM1, GRINA, RAI1, AC005703.1, DNAJB13, GPR176-DT, STRBP, CNGA4, RNU7-164P,
ENSG00000259003, MSN, AL136131.3, AC016831.1, ENSG00000206828, ZBTB1, FIGNL1, ENSG00000256643, VSNL1, ATP12A, DDAH2, SRSF2, TRPT1, ENSG00000269307, AP001160.3, LOC100533677, FAM133B, AVPR1A, LINC01558, ENSG00000258463, SLC39A1, ENSG00000274259, GMFB, SMARCD1, TMEM125,
PCBP1, RERE, AC128709.1, LGALS8, ZCCHC2, ENSG00000268434, CHM, RN7SKP277, DBF4, BMPER, SNUPN, ENSG00000253172, ZNF775-AS1, RAD51AP2, MYO7A, CC2D1B, OAT, METTL23, VSTM2A, ABAT, PSME4, VAT1L, HPRT1, CLDN1, NIPA1,
TIMM10B, CNOT6L, MMP9, SLC39A3, RDH10-AS1, H2AC12, MIR132, PGLYRP2, NAP1L4, SELENOK, DYNC2H1, WDR47, CACNA2D4, IGLV3-12, ENSG00000282682, ENSG00000232504, LOC105369329, MYL6, ACO2, AC017104.1, SQLE, RAB33B, LOC100289230, MLLT10, TLNRD1,
SLC22A23, ASXL1, FAM81A, DDX50, JAZF1, ENSG00000205361, MRPL27, IPO9-AS1, DESI1, AP000755.2, PNP, RPS3AP23, ZNF737, PRELID1, KHK, RNF32-DT, CTNNBIP1, Z97192.1, ADGRF1, FBLIM1, RNU6-876P, DPH6, PIK3C3, DPH1, MPI,
CDH22, POLR2K, HMGCL, SORBS2, MT-RNR1, SNORD115-25, AC060234.3, IER2, CTDNEP1, FRMD5, FOXN1, DMTF1, AC113391.1, PGBD4, ECH1, GTF3C6, GNAS, ATP8B4, ZNF490, CCDC127, CNOT1, H2BC8, PLEC, MCTS2, DSTN,
TUBB4B, DNAH17, FLNC, ZNF225-AS1, CHTF18, AC034223.2, RMP64, ENSG00000223803, ENSG00000226641, DCUN1D2, AL138762.1, ENSG00000226853, STPG4, VWA8-AS1, PRSS51, FAM86KP, LOXL2, LINC01778, ENSG00000229068, KLHL22, ETFBKMT, ENSG00000239207, ENSG00000255517, TRIM41, SMOC2,
SYT17, ENSG00000258325, RRP7BP, HIP1R, HGD, PRKCE, TPCN1, PNRC1, RUSC1, COMMD3-BMI1, CELF1, ANKRD65, PUS10, AL008726.1, GADD45G, LOC154449, LOXL4, ENSG00000256407, LETM1P1, M6PR, SBF1, RORA, ASPH, AREL1, ENSG00000229582,
CALD1, CPLX3, KIF20B, LOC124904039, RECQL4, MIR1284, CKB, PTPMT1, COTL1, BAG6, FPR2, TLCD3B, ACSF2, ENSG00000272546, TRPC4AP, ENSG00000280485, TAF12, MUCL3, TXN2, ADAMTS7P4, SLC9A4, RRAGB, GSEC, E2F6, HSP90AB1,
FAM234B, PSMB1, ANKRD33BP1, RARA, PRKRA, ARHGAP45, GADL1, DSE, GLYR1, ENSG00000237317, DNAAF9, CASZ1, ENSG00000247049, FOS, NTRK2, ACIN1, IL21R-AS1, VN1R54P, HMMR, STAG3L4, AL353708.3, RN7SKP129, LUC7L, JAKMIP1, LANCL2,
ABCA15P, SOCS1, MLH1, ROGDI, ENSG00000259826, SLC25A42, KLHL6, INTS9, RN7SL69P, RIMBP2, AC026202.3, ENSG00000253480, SCAF4, DAZAP2, UNC13A, ENSG00000279083, TBC1D31, YJU2B, NPNT, ZC3H4, ADGRF4, CAP2, LGALSL, ZNRF3, ZBED8,
MOB3A, H3Y1, TXNRD2, MTF2, ANKRD11, DDX19B, DCP1A, LCN6, ENSG00000236617, EIF1, ENSG00000254966, DCAF17, PSMA2, KDM5D, NDUFC1, ENSG00000259467, WDR46, RNA5SP227, SENP5, STIL, HEG1, ZNF584, RPL17P23, PIAS2, LOC100507250,
LY6K, BRD2, PSMD7-DT, COX6C, NMT1, LOC124903670, STAU1, AC125494.1, KCTD13, SPATS2, BOC, BBX, RNA5SP90, DDX12B, RTL8A, SLC30A5, MIR1228, ENSG00000267383, RNU6-1079P, DPYSL2, PTGDS, ENSG00000249079, LITATS1, LINC02583, CLUL1,
CASP8, TRAFD1, ENSG00000246889, COG1, SKP2, CIAO2B, MAP3K2-DT, HSPA5-DT, PPP1R9B, PHTF1, EDARADD, HDAC2, GPT2, AL135960.1, ENSG00000260537, MIR95, ENSG00000262583, ZNRD2, SOAT1, AQP4-AS1, TBX15, RANBP3-DT, CXorf58, SNORA14B, HDGFL2,
GOLGA1, AL731571.1, CSTF1, ENSG00000273444, NPPC, ENSG00000229407, RNU2-24P, ZNF25, RPL26P29, PUM3, PPP1R16A, RPL19P15, STAMBP, CNOT9, LRRC58, RPL22P7, AC009803.3, AC073046.1, SLC1A6, N4BP1, ENSG00000236018, ZNF248, C7orf78, ATIC, ENSG00000256377,
ENSG00000270532, LINC00967, JOSD2, NFIB, ERI3, RNF214, ENSG00000280571, GHDC, ENSG00000248949, HSPD1, FTSJ3, ENSG00000230353, AC021483.2, SEC14L1, GAREM2, LINC03033, LINC02614, HNRNPA3, CCDC24, ABHD6, GPATCH11, AC122719.2, REEP6, EVL, GAREM1,
LOC100129554, PRKD3, CCPG1, OTUD7A, MIR6753, NCR1, TTF2, MT-TA, BMP1, ZNF837, KIF22, ACAP3, RNU6-618P, ENSG00000260924, PXMP4, TTF1, VAPA, BLK, AP001469.1, ANKRD13D, SNX22, SPTBN5, HSPA2-AS1, ENSG00000268858, TMEM132E-DT,
PARP11-AS1, RNF144A, SEPTIN7P2, WDR18, AC112219.2, GLUL, AC098934.4, CDIPTOSP, NIPSNAP2, JDP2, EPM2A, KRTAP17-1, CEDORA, STYK1, AL121885.1, ALCAM, SNORA17A, HOXB7, ENO3, MIR4669, ADNP, GABRB3, DACT1, ENSG00000280311, ENSG00000263620,
SBDSP1, PPP4R3B-DT, AC099681.3, DNAJC27, TOM1, PRKAB2, SCAF11, GLRB, RNU6-573P, PRELID2, NCAM1, EVA1C, PLEKHG1, GLTC1, LCNL1, ENSG00000243696, SYNPO2, ENSG00000280299, PLXDC1, HBQ1, MAU2, SNORA38, KLF16, RDH13, LOC124901355,
LPXN, RN7SL30P, RTRAF, NR1H3, AURKC, EXOSC4, EIF2B1, SLC7A8, MROH7-TTC4, GPA33, ERLIN1, RNU2-17P, TRMT2A, TIGD3, ZNF155, COX4I1, STK10, AC010401.1, SCGB2B2, IKZF2, TUFM, C19orf73, SPTSSB, ENSG00000258417, TIMM9,
EIF1AD, PIGO, BLTP2, GXYLT1, MIR4521, VPS51P19, CFAP97D2, LAMA5, ENSG00000259241, RNF43, ENSG00000228252, RN7SL774P, NUP107, NOP58, PKP2, FMO3, CORO6, TTC12, GTPBP4, SIRAL1, SPAG1, TSPAN14, SARS1, ENSG00000283234, TATDN3,
HIF3A, AC090970.1, AC015795.1, AC090970.2, RAG1, RTEL1, PEX5L, CCNB2, EPHB3, TMCC1, IL10, ENSG00000236200, RNF11, ZNF793-AS1, ZFC3H1, ENSG00000280153, PEX5, AC122707.1, ENSG00000246575, YWHAH, MTCO1P58, CDC23, PRAF2, VOPP1, KYAT1,
AC008686.1, NIFK-AS1, PPP1R14A, ENSG00000268133, CSDC2, LILRA2, MIR5694, TBC1D9, INPP5K, PRSS22, SLX4IP, ENSG00000228055, SYT6, PIK3C2B, TRAF7, KLC2, PLD1, MCM5, TMEM169, ENSG00000151327, DNPEP, GPR132, NAALADL1, ABCB8, SLC4A7,
AC005609.2, BBS1, MST1, TMEM198B, TUBA3FP, SLC6A20, PSG8, PPM1H, PCNX2, FADS1, PCYOX1, YIPF3, SEC16A, ANKRD49P2, ABHD16A, RNF17, ZNF662, AP001496.2, TP53I13, ADSS2, KCNC4, NIBAN2, RN7SKP15, PHC2, HSPB9,
SEPHS2, PRECSIT, NOS1, ENSG00000259832, ARL4A, ENSG00000234896, ZBTB7A, ZNF493, RP9P, LIN7A, SQLE-DT, ABHD1, GGT5, MPZL3, ATP5PO, SOD2, CETP, ZNF84, SEC1P, AC020922.4, SNHG5, TYMS, DDX51, CRHR1, ENSG00000219582,
DSCAM, SRP54, TXNL4A, SLC6A4, MIR548AQ, PLAAT4, MED13L, TMEM109-DT, KALRN, ARLN, MTBP, ZSCAN18, CFAP298-TCP10L, PISD, PRSS53, LMF1, RRP9, CEBPD, ENSG00000157306, ENSG00000277971, ZNHIT1, THAP9, XPO1, DNAJC25, NDOR1,
MUSTN1, ENSG00000263307, EDIL3, C6orf62, WNK2, FAM169A, MARCHF8, ENSG00000239519, H2AC6, GBF1, LOC124907890, L3MBTL1, AL589684.1, RPS16, P2RY6, NFS1, LINC02226, RMND1, DDX24, ZBTB24, TBCEL, ABHD17B, CSAD, LMNB1, RHOQ,
DDHD2, TSHZ3, AC131274.4, ZNF536, ALKBH5, TRIP4, FAM47E, GYS1, SBNO1, ITPK1, DELEC1, AXL, MAPKAP1, PPP4C, GNG5, ENSG00000265008, AL358472.4, CITED2, ENSG00000233396, MARF1, THRAP3, DAGLB, AL360012.1, RPL32, METTL15,
AL390294.1, SLC38A12, ENSG00000227803, LRRC3B, QPCT, CFAP69, TTI1, HEATR5A-DT, EBP, AC087239.1, PDIA6, SNRPD1, ENSG00000278962, ENSG00000249255, KRTAP12-3, TRIM65, C11orf71, SUGP2, AC012456.2, HAGH, PIH1D1, ENSG00000248517, NIPBL, YIPF5, PARP1,
DHCR7-DT, ENSG00000282413, SMAD2, AC091163.1, MPDU1-AS1, LINC00941, TBL2, ENSG00000255104, MIR661, LRRC27, CCDC93, RBM17, ENSG00000279796, AL023803.3, CCK, FOXO4, MEGF8, ARNT2-DT, MAGOHB, ATG4B, ENSG00000255085, SEMA6D-AS2, LILRB3, DRG2, MIR210,
BIRC5, ARFGAP2, ENSG00000245322, FAAH, RNF24, SAFB2, HEXA, CARTPT, TSFM, ENSG00000263809, RPLP0P5, PPM1G, ENSG00000227257, RPL30, GOLGA6L9, ENSG00000224361, CCDC59, SUCLG2-DT, TANK, POLR2L, SLC39A10, ZBTB6, MIR4429, TMEM222, AL118558.3,
RSPH3, MCOLN1, AL592494.2, PARM1, AL049536.1, NOTCH4, WDR45, CCND3, SETD6, CCDC194, LGALS1, SNRPF-DT, SPRYD4, RANBP2, TMEM161B-DT, GFM2, SNRPB, GFM1, THAP1, TRPS1, TJAP1, MRPL3, LMLN, PLEKHA1, AC084018.2,
AP3M1, RLF, ECEL1, ENSG00000269069, BSN-DT, SIDT1, LINC02684, MAP2K1, RN7SL543P, CYCSP3, AL645941.1, AC090607.5, LINC01504, BBS12, SLC29A1, FAM185A, LOC100420683, SSPN, SEPTIN11, SLC6A13, TRAPPC8, ENSG00000266202, MVB12A, ITGB5, CTCF,
SPON2, PMS2P4, AC131094.1, PGAM1, CABIN1, KLHL35, OAS1, SPATA2, PRR19, LOC102723536, GFOD1, PARS2, ITSN1, GMPS, SYTL2, ENSG00000251485, INTS12, TDH-AS1, PAICS, AL133396.2, RN7SKP218, ARL3, ENSG00000256827, PRLR, ZNF503,
ENSG00000275688, ENSG00000237004, ENSG00000280231, COPS7B, URGCP, ENSG00000263020, HDAC6, RNF145, NSL1, TRGV7, NUDCD3, SKA1, PDCL3, HSPH1, ENSG00000272205, PITPNB, GOLPH3L, GLUD1, MACROD2, RPL27AP8, PCDH7, ENSG00000260018, DHH-AS1, METAP1D, MAGOH-DT,
PMS2CL, RASA1, KERA, ZNF252P, CLIP1, TACO1, DIPK1C, ENSG00000283224, STRN, MOXD2P, FAM3D, GNAL, TMEM250, C3, PLPP3, WNT7B, BSDC1, SENP1, MON2, UBE2K, ENSG00000243853, PROSER1, PXT1, POMT1, ATAD5,
GRSF1, ENSG00000258743, PSAP, LINC00210, MRTFB, STK31, THBS3-AS1, FBRSL1, ARL6IP1, SNIP1, ENSG00000159239, AC024619.2, PRODH2, DNM1L, ENSG00000254843, RNF5, RALB, DNAJB11, PGS1, ADAMTS10, RPA3, RNU6-1304P, ENSG00000278872, OSCAR, CELSR3,
SNORA49, ARHGEF9, RNASEK-C17orf49, CROCCP2, RPL35A, VPS9D1, AC113133.1, AGGF1P9, MIR6068, MMP11, ENSG00000223473, CPSF1, TPRKB, TRAPPC3, BTD, CLN5, ENSG00000235571, CETN2, MPND, MYL12A, PAAF1, ADCK5, PRLH, TUBA1C, ADORA2A-AS1,
RNF103, UPB1, SDSL, AP2B1, AC004817.3, RAB11FIP5, OR8K1, PDCD7, TIAF1, LARS2, MT-TP, MINPP1, ENSG00000230091, CTPS1, HTR3A, SLC25A23, POFUT1, RPSAP31, SENP2, ENSG00000188002, RPL17P32, G6PC3, ENSG00000233820, CORO1C, NIT1,
TCEA3, TMEM253, CEP43, LINC03093, ACE, CHAT, NSUN3, ENSG00000249773, LRP1B, PCCB, ENSG00000279641, ZFYVE27, PGM5, IL15, BMS1, ENSG00000237951, ATP5IF1, VCF1, ZSCAN9, TRAPPC9, HNRNPA2B1, PREB, AC092447.4, PVALB, ENSG00000227589,
PKM, C2CD4B, ENSG00000280248, SLC5A4-AS1, RDX, EML4, ENSG00000203706, CERCAM, GSDMD, ENSG00000228074, MAPKAPK5, MOG, NAA16, ENSG00000278655, SUMO2, NR2F6, AC135782.3, AXIN1, YES1, LTBP3, RNU5F-1, AC099550.1, LCE4A, PRKG1, RFWD3,
PCGF1, PNMA8A, RDH10, DDX54, MRPL46, TOMM70, CSNK1G2-AS1, PPM1K, RBPMS, SH3D19, PHF23, SLC26A6, MBTPS1, JPH3, RMC1, ANKRD28, HAL, EEF1A1, CTDSPL2, TNRC18, RPS21P1, ADCYAP1R1, GANAB, AC005342.2, NT5C3A,
EPCIP-AS1, SPSB1, ENSG00000234206, NKAIN1, TMEM256, CNTFR, ACTG1P12, ACOX2, SEC24D, CA11, IMMT, ENSG00000256825, ENSG00000261431, LRRK1, CREB3L2, PTPN12, NRXN3, SHOC1, PRKAR1A, BOLA1, TSSK6, CACNA2D1, OR51C1, ENSG00000234279, FGFR4,
AC084125.1, PIERCE2, ARHGEF7, SBNO2, MRPL11, ARHGAP11A, MT-TC, GAR1, TXNIP, NDUFS3, RPS17P6, FZD10-AS1, LINC01134, SUGP1, FBXO24, TCP10L3, HAUS3, RPS4XP16, UQCC6, SKAP2, CCT8, RN7SL702P, POLQ, PFKFB3-AS1, COMMD8,
EHD2, RN7SL340P, ENSG00000176700, ENSG00000256943, OSBPL7, YOD1, ASS1, PHB1, UROS, ERMARD, LINC02983, UBA1, ATP6V0A1, WDR75, MAML1, UBE2E3, COA5, ABCC8, LOC100420127, MORF4L2, GPATCH8, WWP1, GPR135, ENSG00000186369, MED26,
TLN2, MIA2, MALAT1, PRPF18, ISY1, PLEKHA5, DNAJB5, AC073263.2, SMAD3, AC110285.6, AL592301.1, CNPPD1, TECR, DICER1-AS1, TBC1D3P5, ZNF34, AP001062.2, CFAP418, AC026191.1, EIF4A2, RAB14, ZMIZ1, IFT122, SRC, GLG1,
AP001178.1, STAG1-DT, RAMP3, YAF2, DLX4, AIFM3, GSG1L2, PROSER3, SMG1, ISLR2, ENSG00000156273, SYT1, AC027682.3, NAPA, FTCDNL1, ENSG00000238058, TUBGCP5, TROAP-AS1, GCSIR, MTCL2, RNVU1-2A, ANKHD1-EIF4EBP3, MTRF1L, MBD4, AL513327.1,
LOC441887, MORN1, ESPN, NUFIP2, SLIT1-AS1, ENSG00000145075, UBA5, FBXO21, LINC01359, TAFA2, HHATL-AS1, CCNL1, DDHD1, LGR6, AL513523.4, SOD1, WDR4, CWH43, AC012653.2, PTPA, CEROX1, AC131391.1, WDR87, ACBD4, DDX39B,
CACNG5, TMCO4, RPH3AL, DNMT1, ENSG00000249973, EFCAB11, GP6, CCDC167, AL365295.1, ENSG00000272853, LINC02716, ENSG00000279585, SNORA48, GRIN2A, UFL1, H2BC16P, ARHGAP22, CADM3, SLC38A10, ENSG00000259603, RSPH4A, DTNA-AS1, ENSG00000255145, DBP, GUSBP5,
PDP1, ENSG00000280061, ENSG00000273004, PDIA2, FARSA, MIR6738, NEDD8, NCR2, EHMT1, PPARA, LSM3, NUDT16, AC092944.1, ABCA7, XRRA1, DDX39A, EPB41L3, HACL1, SEC22B, CATSPERE, GNAO1, DHPS, COXFA4, HOXA10, CA7,
GORAB-AS1, VRK3, LINC02032, PGM2, GTSE1, IMMTP1, CTNNBL1, LOC112268270, PPP4R3A, AC025300.1, IRF2BP2, RAB19, ENSG00000227376, SGO2, DOCK5, ENSG00000217527, ENSG00000255139, LINC02759, ATP5F1B, ENSG00000251334, LENG9, MYO15A, CUL4B, NDUFB5, BTN2A2,
ZNF337-AS1, FN1, PRDM10-DT, RALGPS1, CDC20, ADAMTS17, LOC124906345, WDR20, INPP1, LINC01354, LDLR, OTUD6B, COIL, STARD7, ATP2A1, BUD13, NID2, FAM131B, AC137936.1, LDLRAD4, ZNF281, TMCC1-DT, ENTPD1-AS1, LRIG1, ENSG00000211643,
MEST, RPS17P13, BOLA3, PXN-AS1, CLEC16A, EFEMP2, MZB1, IBTK, IRS1, PPP1R1B, CPEB2, LTV1, OST4, ENSG00000225681, NEURL1, AHRR, ZNF585A, SAMD12, AC005225.2, ENSG00000203321, MIR483, LOC124904701, PDS5B, VPS37C, PARD6G-AS1,
ZNF606-AS1, RRP8, LRRC8C-DT, ERV3-1, ZNF496, USF1, ENSG00000253320, ENSG00000182257, ENSG00000262566, ENSG00000282879, ASNS, CHIT1, TENT5C-DT, AC007491.1, RNU6-881P, RIC8B, PAFAH1B2, IL17B, RPLP1, ESYT2, AL132857.1, ENSG00000255513, CCDC107, GRIA2, TOMM22,
CHTOP, CCDC88A, SACM1L, AP1B1P1, RHOF, SUGT1P4-STRA6LP-CCDC180, SDC3, CEP85, STON2, REPIN1, KRT18, ENSG00000254635, ZNF83, KDM1B, SEC22C, LYRM9, DNAJC3, NOB1, DIAPH1-AS1, SLC2A1, RBSN, MRPL17, SERPINI1, ADGRA3, RRAGD,
DDX47, ENSG00000275201, TRAM2, ENSG00000251586, TMEM87A, ENSG00000205534, TMEM232, RBBP6, ENSG00000279979, DUSP10, OVOL1, PRKCSH, WWP2, BPIFA1, SYNGR4, MGAT1, ENSG00000230201, CEMIP, FAM234A, TRIM25, CLK2, AC016027.2, DLD, LFNG, AP001160.2,
HK2, TUG1, MPV17L2, TNFAIP8, ZNF384, CISD1, POLR3H, RNFT1-DT, DIABLO, LOC100128906, GAPVD1, LINC02026, INPP5F, CHRNA7, LOC124905134, ACTN4, CLN6, TLK1, HOMER1, AC106791.2, IL19, UTP15, SEMA4B, TREML1, TGM1,
IGLVV-66, PROK1, DDX60L, RUBCNL, RAD51-AS1, MIR4648, ENSG00000242242, ACTC1, SKIC2, COPS2, COQ10A, ENSG00000261303, H2AC9P, TMIGD2, KRIT1, MIR548AL, RNF135, ZFAND5, BRCA1, ASPHD2, ENSG00000273155, HSD17B2, ARHGAP32, ENSG00000204003, TGFBRAP1,
DYRK1B, GPSM3, SKI, COPS5, KDM3B, DHRS7, EXD2, CWC25, FSD1L, PKIG, AL358972.1, LRRC34, LIPC, SNORA7A, SRRM5, GTSE1-DT, FBL, CDK6-AS1, EFNA3, CNNM1, TBC1D25, CD7, ENSG00000176289, EXOC8, TMEM97,
IKBKG, TFAP2A, ARL8B, RPL9, POLD2, EREG, IRGQ, MYLIP, COL20A1, ZNF486, DHX34, ENSG00000256100, AC069185.1, PRSS33, ENSG00000226521, PLAC8, ENPP2, CFAP97, RPL24, ABLIM1, MROH2A, LOC124900339, RNPEP, AARD, MIR4522,
CEP131, AC064836.3, GLB1L2, ZPBP2, TCF7L1, PTPN23-DT, ZBTB45, AL353803.4, GAPDHS, SNRPA, UQCRC1, HPS3, THADA, LOC105375358, ZFP41, AC108142.1, TRMT61A, HUS1, DPYSL3, ZNF668, NMRK1, PCLAF, COX7A2, AL139280.1, HERC1,
GMDS-DT, PUS3, KLHL12, SYT2, PLCD1, N4BP2L2, PLPP7, LINC02572, METTL16, CLPS, DPP9, DUSP5, EWSR1, ENSG00000214289, MIR509-3, SSBP2, AL157813.1, CAMK1D, AC008764.6, EME1, MIR3125, ISL1, MYO1C, GNL3, AC093249.2,
FRMD4A, CARD19, FGF12-AS3, XAF1, KHDC4, AC005342.1, DHX38, NACC2, JUN, SMARCD2, AC018558.1, MORC1, PTPRK, LDC1P, SPAG5, CDK5RAP3, SNORD25, TRIM45, AL035420.3, ENSG00000249744, AP000553.2, ITGA7, ENSG00000272523, KIF18A, IL1RAP,
ADAP1, AC020663.2, ENSG00000271086, WDFY3, HAS3, RAVER1, ZNF223, CCDC90B, C1orf94, WDR54, UGP2, GRIK3, PYROXD2, KRT18P16, PGM2L1, TBX3, FAM180A, PPWD1, FNBP4, OR9K1P, SH3BGRL3, BCL3, SYT10, RNF139, ENSG00000231856,
UNC5B-AS1, SNAPC2, AC079305.3, ARB2A, PMM1, MTMR7, HNRNPAB, CLK3, FAM120B, TSC22D2, AL021878.2, ENSG00000196593, GOT1, G6PD, RRM1, IMP4, S100A6, MIR4539, TAGLN2, LINC01347, DGCR8, TESK2, TK2, GPR137C, LRRC8B,
ITIH6, ENSG00000224431, ENSG00000267598, ENSG00000246263, ENSG00000280744, HAUS4, ENSG00000225746, DIP2C, ADAM19, SLC25A25, CRYAB, AC017048.2, OMA1, ENSG00000282960, MAP3K8, SEC61G-DT, ENSG00000260051, TESC, ENSG00000169093, GPAT4, ENSG00000224097, RN7SL791P, FBXO42, SF3B5, UNC79,
HSPA5, LCK, DNAH9, CDC16, ZNG1F, GPATCH2L, MIF, TEF, EIF4E1B, CCN1, PPA2, PSMD9, SZRD1, ZNF430, CFAP65, SPRYD7, BLZF1, CACNA1A, C1D, ARRDC3, LINC01750, STARD10, TSEN34, TEX30, ALDH3B1,
CD24, NELL1, LRRC42, FRYL, APMAP, AL121944.1, USP41P, BICRA-AS2, EFHC1, AC022784.3, ENSG00000256982, SEC61B, H4C5, TTC9-DT, RNA5SP63, ERI1, CFAP107, AC023403.1, APOBEC3A, ST6GALNAC4, EFCAB13, IPO9, SPIN2B, ENSG00000260156, KIF1B,
LOC124904154, MAT2B, SERINC5, THOC1, LARP1BP1, FGFR1OP2, ADGRG7, AGBL5, ACAN, USP34, AC039056.2, ILF3, SPI1, HTATSF1, CFAP36, IGFN1, SNED1, SPSB4, UBAP2L, CSGALNACT2-DT, HLA-DOA, NDC1, ENSG00000272980, ENSG00000230535, NUP58,
METTL22, SCARB2, FAM86HP, ZG16B, THOC6, PDCD2L, HIGD1A, P2RY14, RIMS3, TASOR, SIPA1L3, TAX1BP1-AS1, LINC01535, LRRC66, AP003068.1, CDK5, IFFO1, ASB10, HGH1, ENSG00000283529, TP53I11, PHAF1, ENSG00000258120, SGCA, SNORA24,
PTEN, AC137630.4, WDR11-DT, MAT1A, NFIX, ENSG00000267750, ENSG00000261553, CCL19, HSD17B10, SMU1, NTF3, IPMK, ATP5PB, MIR6507, ENSG00000183929, DENND3, TAF2, WEE1, ENSG00000260443, CD72, CYTH2, PTHLH, ZBTB20, IFI44L, ENSG00000105793,
HOXC9, PODN, SLC60A1, AC009097.4, NREP, HMCN2, TULP3, CEBPZ, FER1L5, SORT1, ENSG00000197182, RNASE3, PCNX4, IL11RA, ABCB1, NAP1L2, AC124312.3, PNPLA7, C1orf53, OSBPL8, MDH2, CST12P, MRPS30, ARFIP1, BNIP3P28,
RIC3-DT, CBARP, TMEM234, ACTN1, FTO, DYNLRB1, MSANTD4, ABCB6, BIN3, AC008403.3, LINC02529, ZNF292, PADI4, CAPN5, SAP18, PACC1, LIPE, ENSG00000273154, RNF41, AC002375.1, ALKBH7, AC019131.1, SFXN3, AP001063.1, RPL23A,
CDAN1, C8orf76, XYLB, RAB5C, LCMT1-AS1, TSPAN9-IT1, ENSG00000234713, CUTC, CASP8AP2, HOXA3, UQCRH, B2M, SPAST, EIF4E, GRIP2, ATN1, HLA-A, ENSG00000276116, CAAP1, API5, FBXO48, LAMP1, OPA1, EGR1, ENSG00000257135,
TBPL2, TNRC6B, SLC25A18, EFTUD2, LINC03146, UBE3D, SLC2A11, BX470209.2, BTG2, CAPN10-DT, BX284668.6, FREM1, ERH, CMIP, GPAT3, TRBV2, ENSG00000260608, EOLA1, TRIM68, SHARPIN, AL009181.1, BSCL2, AC134349.1, CSF2RA, ISCU,
ZNF516-AS1, AP000350.5, FLAD1, MT-TS2, STPG1, ENSG00000273389, GRK3-AS1, ENSG00000213045, DDI2, RASSF6, SPG11, AC242426.2, MYL7, LINC00607, LSM2, NEU4, NR4A3, RGS9, ZBTB22, AC244517.12, NME9, PES1, ENSG00000265257, RPL17, ZNF579,
EIF4G3, MDN1, C4orf50, CREB1, AL627171.1, PORCN, TM2D3, BTNL12P, WTAP, RNA5SP450, ERF, FADS3, THOC2, RPS23P2, LINC01043, HLF, ENSG00000225282, NOVA1, AC118658.1, CEP83, ZNF460-AS1, SYN2, RECQL, KLK6, RPL36AP48,
UTP4, SAMD4A, LOC105375781, GSE1, RBPMS-AS1, MED28-DT, PKIB, AC093503.1, MKNK1, AL137009.1, SRSF1, PLPPR2, RNF125, ENSG00000240777, MAP3K7CL, CMC1, SPIDR, MALSU1, ZNF776, MED15, SERGEF, RNU4-22P, TUBGCP3, LOC101930276, TMBIM6,
ENSG00000234338, RPS17, FOXJ2, A4GALT, C1orf216, AC007881.3, GJB3, ENSG00000225510, GIT1, CHCT1, SPG21, PRR14, PDE6D, PARD3, LINC01972, LOC101930028, TOP2A, CHD2, NSUN7, NCOR2, USE1, TANGO2, ALDOA, NCAPG, SLC25A6,
DSG1-AS1, COX6A2, GTF3AP2, RNU6-859P, ZBTB32, SOX12, DCTN3, GALE, MTHFD1L, GPC1-AS1, CEACAM16, HMGCR, ENSG00000227702, CAPN1, HMGB2, CDC26, ENSG00000258653, KIAA1958, MAP1S, SLC27A1, ZMYND12, AC022364.1, COL5A1, HACD2, VAMP8,
VIRMA, ENSG00000279637, CYB5R5, LINC02331, RAD17, ZFP91, ZNF823, PIBF1, EML1, ENSG00000283590, EPM2AIP1, GPX1, ENSG00000272195, CTAGE11P, RBM26, MIR548T, CWC27, ERICH6-AS1, VPS13A, MADCAM1, MOSPD2, SETD2, ENSG00000253695, GDF9, STXBP5,
IFT46, MRPL41, GABBR2, HSD17B12, DNAJB4, MIR4470, AK6, PYY2, ENSG00000237528, RNU11-6P, H3C12, ENSG00000233766, PDXP, LINC00323, CEP295, VSIG10, WSB2, AC018495.1, SETBP1, SRSF4, MEAK7, BMPR1A, XPNPEP3, GNAT1, SLC7A6OS,
H2AZ2-DT, AL354892.1, DRAP1, DORIP1, ENSG00000270788, LUC7L2, HM13, DLX1, ENSG00000241146, NFX1, PPP1R3D, ENSG00000237753, UBQLNL, ATP11C, ACOT8, OSBP, AC110285.4, TTBK1, ENSG00000269896, RNU6-1301P, MIR6825, CAMTA1, AL139246.4, ANKHD1, DSN1,
CARD11, PRRG2, SARS2, NUDT3, LINC02443, GAL3ST1, SSX2IP, VIM-AS1, COQ4, SV2B, DEXI, HILPDA-AS1, RNF207, CPNE4, WDR62, PRSS46P, CALU, ENSG00000250850, TIMM44, NLRP14, MTMR9LP, CAMSAP2, ENSG00000281010, LNX2, ENSG00000278181,
ATP11A-AS1, RFKP3, MAGI2, NEAT1, NDUFS8, PPP2R3A, RNA5SP152, MIR33A, ENSG00000232633, FADS2, VPS8, ENSG00000243498, LINC00652, CD6, ZC2HC1C, ROMO1, IWS1, MLLT1, LOC100419092, ITGA5, LSS, LINC02546, MOB1A, PTOV1, TBC1D8B,
GCDH, AC023158.1, BRD8, AC021739.5, NABP2, CRYZL1, FTL, ENSG00000255663, ARHGEF4, WBP2, UQCRFS1-DT, OTOG, CD24P5, PUS7L, RIN1, CFTR-AS1, ENSG00000261029, RPL3P9, AC026470.3, MT-ND2, RORC, PYGM, SPCS3, PSRC1, SERF2,
CT66, FBRS, LOC442497, KRT7, ACBD3, SLC12A4, ASTE1, CTNND2, WAS, ENSG00000260404, IL5RA, SCRN1, ENSG00000283580, GOLGA4, NAMPT-AS1, PSMB5, AP3S2, HDAC9, TCERG1, TRAJ39, MIR6780B, SLURP1, KCNIP2-AS1, ENSG00000183586, RNU6-1089P,
WASF2, RN7SKP55, MPHOSPH8, NMNAT1, TRABD, PNLIPRP1, TSN, RMRP, KDM8, MEF2C, RNVU1-27, GNAI3, ARHGAP11B-DT, CCNE2, NDUFAF5, PSMB9, TMEM184B, AL117335.1, ENSG00000238156, MCCC1, DBH, ENSG00000270604, DR1, VAMP2, MIS18BP1,
UAP1, KDM7A, ECE1, AC013448.1, SHC1, ACTL6B, AQP7, HNF4G, CYP39A1, ENSG00000277553, SOCS4, CHRNA4, TMEM143, RAPGEF3, RNU7-55P, MTSS2, TRIM5, TOMM6, CHCHD3, RRS1-DT, SLC68A1, MDC1, MIR6719, TFF3, MLKL,
IER3IP1, ATP6V1D, GLP2R, PPRC1, ENSG00000152926, HSF2BP, DNAAF10, ARHGEF10L, TFAP2C, KIAA1143, AP2A1, KRT73-AS1, AATF, ENSG00000227755, LOC100420430, ADIPOQ, ENSG00000213594, ENSG00000261832, ENSG00000257078, AC023078.1, ADHFE1, GTF2B, SELENOI, ZNF174, SMIM26,
RBKS, SF3B4P1, COPA, FILIP1L, CASC11, CLCC1, NPHP4, HSD17B11, UBE2R2-AS1, ENSG00000271991, RBFOX3, WASH3P, AKAP19, NFASC, ENSG00000229016, PRKACA, ATRAID, SNX14, ENSG00000279599, PMS1, AFMID, ABCF2, TSGA10, QTGAL, TBC1D30,
FASTKD4, RNU1-100P, LINC00426, REST, ORC1, SLC22A8, BISPR, TOP3A, RAB11FIP2, TTYH3, IGLVIV-53, RNU5B-1, FOXP4-AS1, GNPDA1, C1QTNF4, RAB33A, METTL1, PPP1R2, ZC3H6, ENSG00000257052, TAB2, RPUSD3, STK4, LINC01310, F7,
BPTF, DHX16, HYCC1, ENSG00000264813, CXorf38, SELENOH, TMEM218, SLITRK3, ENSG00000271230, FSTL1, AP2A2, CREM, IKZF1, CTSF, ADAMTS16, REV1, MIR4323, C4orf33, MIF4GD, CKLF, ARL2, GGCT, SLC31A1, HPN, SPOCK2,
ZBTB37, AC093424.1, KCNMA1, OASL2P, PEG13, OSGIN2, CASK, MIR23C, LOC100422399, LOC124900637, CR559946.2, ENSG00000255508, ZSWIM4, ENSG00000125695, PRDM8, SMIM14-DT, PLEK2, NCK2, TERB1, CYB561D1, KCTD16, RBIS, FBXL15, KCNK1, AC139149.1,
PREX1, QTRT1, ENSG00000241043, SEZ6L, FBXO33, TMEM150A, IGSF1, RAB12, C17orf75, RRP1, ABCC10, ENSG00000236442, TOMM40L, TNS4, ENSG00000248092, B3GAT1-DT, CCDC97, ENSG00000260493, ENSG00000272888, CEP95, NBPF1, SREK1, THTPA, ENSG00000262008, LMNTD2,
LRRC3-DT, DUSP8, UBB, WFDC8, MGAT2, ATF4, CDH1, CAPZA2, GFOD2, WDR45B, RTCA, DHFR, HNRNPL, AIP, HDAC4-AS1, RNA5SP448, ENSG00000243686, NR2C2, RUSC1-AS1, AL161729.2, RPS6KA6, MRPS11, THAP12P8, EXOSC7, PGLS-DT,
RNU6-264P, SLC38A11, TRIM29, ENSG00000233473, LIAT1, AL450327.1, PDGFB, CILK1, METTL8, BHLHE41, SUGT1-DT, ENSG00000269961, CD200, LIPT2-AS1, MPRIP, MBD3L1, UBA7, NPM1, AC010320.4, GBA2, RBM20, AL031008.1, LINC02363, FLNC-AS1, ZC2HC1A,
EID2B, GMNN, NOL10, MTNAP1P1, ENSG00000235137, PSMD2, CD101-AS1, PFDN4, MIB1, ENSG00000264058, DNAJB2, UNC93B8, COLGALT2, HMGB3P22, CCL17, RNU4-73P, TNFSF12-TNFSF13, TMPOP2, PIGA, INSYN2B, TUFT1, AC108449.3, ENSG00000266920, RNF224, HSPA8,
H4C16, RIDA, QPCTL, PYGB, NUDT19, SLC38A1, FZD4-DT, ABHD2, TTC33, MR1, COQ8A, POGLUT1, SLC2A4RG, ENSG00000258924, DNASE1L2, ENSG00000229032, RBL1, NGLY1, ZBTB14, AC253536.3, CAST, SIGLEC6, DPF1, PDE6G, USP15,
AL590666.1, SFXN4, POLR3A, MAP2K7, MCM10, H2AC11, SOX8, EDN2, ENSG00000258668, AC106745.1, TSHZ1, MIR4664, ENSG00000196951, LIG3, ANKFY1, MTCO1P23, PGAP2, RNF26, HMGB1, AP1AR, ADGRB3, PER3, FKBP2, RPL23AP77, ADGRE2,
ATG16L2, FKBP1B, CENPM, ATAD2B, CEP44, H2BC5, MIR6075, EIF3F, ENSG00000238123, ENSG00000261220, ACOT12, EXPH5, JSRP1, CTU2, ATF1, SS18, CCDC146, AC128707.1, VPS39, FRMD6, RASGEF1A, GMEB1, PDF, AC003965.2, RNF38,
RO60, PIK3R2, C1orf21, RNPS1, FBXW9, GRID1, NUDT9, BTBD8, LAMA4, AC061975.1, DAPK3, GTF3C4, IL13RA1, RIPK1, FMC1-LUC7L2, ENSG00000245281, RN7SKP213, ENSG00000279708, ARHGAP25, SNORD116-7, FHOD1, PRR7, LINC02142, ALMS1, TRPM7
